Organism: Mus musculus
Source: Alliance of Genome Resources disease annotations
Evidence codes: IEA electronic annotation

Associated genes (1):
- Alg6 (ALG6 alpha-1,3-glucosyltransferase): implicated via orthology, IEA based on ALG6 (Hsa)

Disease: congenital disorder of glycosylation Ic
A congenital disorder of glycosylation I that is characterized by psychomotor retardation with delayed walking and speech, hypotonia, seizures, and sometimes protein-losing enteropathy and has material basis in homozygous or compound heterozygous mutation in the ALG6 gene on chromosome 1p31.
Identifier: DOID:0080555
Synonyms: ALG6-CONGENITAL DISORDER OF GLYCOSYLATION 1C; ALG6-RELATED CONDITION; carbohydrate-deficient glycoprotein syndrome type I, with deficient glycosylation of dolichol-linked oligosaccharide; carbohydrate-deficient glycoprotein syndrome type V; CDG1C; CDG Ic
Parent terms: is a congenital disorder of glycosylation type I; is a autosomal recessive disease
